# GO0032855 positive regulation of rac gtpase activity

Organism: Mus musculus
Source: miEAA, miRWalk GO mature

microRNAs (8):
mmu-miR-26a-5p, mmu-miR-181a-5p, mmu-miR-425-5p, mmu-miR-24-3p, mmu-miR-223-3p, mmu-miR-124-3p, mmu-miR-297a-5p, mmu-miR-19b-3p
